# PMC5364060-NIHMS808256-supplement-supp table1.xlsx-LG1 Pathways Down - Genes-Cholesterol Homeostasis

Organism: Homo sapiens
Source: Enrichr library Rummagene signatures
Set type: gene sets mined from supplementary tables of open-access papers
Resource: https://rummagene.com/

Labelled down (23):
- PNRC1 (proline rich nuclear receptor coactivator 1)
- CHKA (choline kinase alpha)
- ATXN2 (ataxin 2)
- AVPR1A (arginine vasopressin receptor 1A)
- GUSB (glucuronidase beta)
- ANXA5 (annexin A5)
- CD9 (CD9 molecule)
- ACAT2 (acetyl-CoA acetyltransferase 2)
- ACTG1 (actin gamma 1)
- ETHE1 (ETHE1 persulfide dioxygenase)
- GNAI1 (G protein subunit alpha i1)
- ALDOC (aldolase, fructose-bisphosphate C)
- CLU (clusterin)
- STARD4 (StAR related lipid transfer domain containing 4)
- EBP (EBP cholestenol delta-isomerase)
- S100A11 (S100 calcium binding protein A11)
- ATF5 (activating transcription factor 5)
- CXCL16 (C-X-C motif chemokine ligand 16)
- FADS2 (fatty acid desaturase 2)
- TMEM97 (transmembrane protein 97)
- TM7SF2 (transmembrane 7 superfamily member 2)
- ACSS2 (acyl-CoA synthetase short chain family member 2)
- SREBF2 (sterol regulatory element binding transcription factor 2)

Study: PMC5364060
